Organism: Xenopus tropicalis
Source: Alliance of Genome Resources disease annotations
Evidence codes: IEA electronic annotation

Associated genes (10):
- LOC116406860 (Fc receptor-like protein 3): implicated via orthology, IEA based on FCGR3A (Hsa)
- cxcl10 (C-X-C motif chemokine ligand 10): marker via orthology, IEA based on CXCL10 (Hsa)
- ifnl3 (interferon lambda 3 gene 1): implicated via orthology, IEA based on IFNL3 (Hsa)
- cd86 (T-lymphocyte activation antigen CD86): marker via orthology, IEA based on CD86 (Hsa)
- cxcl9 (C-X-C motif chemokine ligand 9): marker via orthology, IEA based on CXCL10 (Hsa)
- tnf (tumor necrosis factor): marker via orthology, IEA based on TNF (Hsa)
- LOC116406858 (high affinity immunoglobulin gamma Fc receptor I-like): implicated via orthology, IEA based on FCGR3A (Hsa)
- ifnl3.4 (interferon lambda 3 gene 4): implicated via orthology, IEA based on IFNL3 (Hsa)
- tcn2 (transcobalamin 2): marker via orthology, IEA based on TCN2 (Hsa)
- LOC101734074 (interferon lambda-3): implicated via orthology, IEA based on IFNL3 (Hsa), IFNL4 (Hsa)

Disease: cryoglobulinemia
A hypersensitivity reaction type IV disease that involves large amounts of cryoglobulins in the blood which become thick or gel-like in cold temperatures.
Identifier: DOID:2917
Synonyms: cryoglobulinemias; cryoimmunoglobulinaemia
Parent terms: is a hypersensitivity reaction type IV disease; is a vascular hemostatic disease; is a Paraproteinemias
